Organism: Homo sapiens
Source: Harmonizome dataset TISSUES Experimental Tissue Protein Expression Evidence Scores
Set type: tissue
Association: protein-tissue associations by integrating evidence from experimental studies
Measurement: association by data aggregation

Genes (2174):
DDI1 AHNAK ITGA5 CALM1 TAGLN ALPP SEC61A1 COBLL1 STS ENO1 CSHL1 FKBP1A WNT2 ILF2 ADAM12 PLTP XRCC6 FTL SERPINB2 HLA-B HLA-A RASA1 EZR AZIN1 LGMN
TUBA1C TUBA1B STOM GPC3 EEF1A1 CALU DCN RFPL4A PSG9 PSG6 PSG4 PSG5 PSG2 PSG3 PSG1 SLC38A1 SLC38A2 NCOA1 NCOA4 HNRNPA1 HSPD1 TPI1 CTSL CTSA CTSB
CTSC CTSD RPL7A STRAP PPIA HLA-DQA1 XBP1 FDFT1 IGF2 WBP2 COL6A2 KISS1 SH3GLB2 AKR1B1 DAB2 TMBIM6 TMBIM1 CGB5 HSD17B1 PGK1 OS9 HNRNPC CD55 CD59 EWSR1
SERINC1 HSPG2 EEF1G EEF1D RPL8 RPL9 RPL6 RPL4 RPL3 IGHG1 MCAM ITM2B PTGES3 LAPTM4A PRSS8 RACK1 FTH1 FLNA PRKCSH TUBB CTNNA1 PTTG1IP B2M PSAP LRPAP1
IGFBP3 IGFBP1 TXNIP CLIC4 PEG10 H3-3B ATP5F1A LMNA MARCKS KRT7 KRT8 SPTBN1 LGALS3BP ACADVL ESAM ATP5F1B NHERF1 KRT19 KRT18 ELN CYP19A1 HSPB1 HSPB8 PEDS1 HMOX1
HDLBP QSOX1 TRIM28 ECM1 NAP1L1 CANX CSF3R TIMP3 TIMP2 DDX5 HLA-C PAPPA ACTB CERCAM F13A1 BLTP3A WARS1 NPAS2 FSTL3 FSTL1 UBC PKM NONO EIF3C EIF3D
LIMK2 PTBP1 CGA CGB3 MSL3 TKT LY6G5B GPNMB GSTP1 PSG11 CAPZB HMGB1 TGM2 EIF3L ANXA1 ANXA2 ANXA5 MEST THY1 MMP11 DNAH8 RAB7A EFEMP1 DEPP1 SPINT2
SPINT1 SPARC PRG2 PRDX1 MMRN2 CD36 RHOA EBI3 ENG FLT1 P4HB FBN2 ITIH5 TPP1 SURF4 GRN VCP BMP1 CAP1 HSP90B1 FN1 GNAS SLC44A2 HBB CDKN1C
EIF1 TUSC3 LUM RPS3A TFRC DDOST WSB1 GANAB SPP1 CD74 SHISA5 TPM1 PERP GBA1 GAPDH SLC3A2 EIF4G2 HPGD TACC2 ATF4 PLPP3 SDF4 RPL23A BSG SARS1
AMD1 SLC39A1 RBM6 HEXB FBLN1 TGFBI PAPPA2 CCT3 CCT7 CCT4 CCT5 PGAM1 HMGA1 RPL13A TFPI2 HSD3B1 RPLP0 LYVE1 DCUN1D2 HBA1 LARS2 SQSTM1 CSH2 CSH1 DYNC1H1
KRT23 SERPINE1 SERPINE2 PDLIM1 SLC25A3 TINAGL1 EHD1 PDIA6 PDIA3 CD164 ARPC1A EGFL6 ADM CELF1 CD14 DDB1 EPAS1 ACTG1 ZNF207 QARS BPGM RNH1 NPM1 SERP1 EGFR
IMPDH2 CDH5 SEPTIN7 ALDH7A1 SARAF KDELR1 CSRP1 BCAR1 LDHA LDHB CFL1 SERPINH1 COL4A2 COL4A1 UQCRC1 SRSF5 SRSF2 SLC22A11 ARHGDIA HBA2 PCOLCE SNRPB ISM2 EFHB ATP6AP1
RPS10 RPS17 SVEP1 MAP1LC3B EIF4A1 EIF4A2 TFPI CLDN4 RHOBTB3 VIM AP2M1 MEG3 CSDE1 COL1A1 ARF1 CD46 MFSD2A SMARCA5 ANXA11 HSP90AB1 PRKCZ RPL15 RPL17 RPL10 RPL13
RPL18 MORF4L2 SAT1 ADGRG1 CYP11A1 GDF15 PGF A2M SEMA3B GABARAPL1 TAGLN2 NFKBIA NUCB1 ARPC5 DDX17 DLK1 VSIG4 SERPING1 LY6E HSP90AA1 HSPA8 RPN2 RPS4X PRELID3B SLC25A6
RPS6 RPS5 RPS3 RPS2 RPS9 RPSA NEURL1 COL3A1 SLC2A1 DPP4 ACTA2 HTRA1 BZW2 TPT1 VGLL3 APLP2 CAPN6 HBG2 GPX3 EIF4H EIF4B SND1 RPL10A USP1 BGN
ALDOA GNGT1 CAVIN1 PHACTR2 ERGIC3 CALM2 DAG1 BTG1 PSMB4 PSMB1 RPL12 MTCH1 MCL1 ODC1 GHITM RPL18A ACSS1 ILF3 SAFB CDC37 SAMD4B XRCC5 PLA2G2A KLHDC3 ACTN1
BEX3 ACTN4 GDI2 GDI1 SERF2 ADIPOR1 TUBA1A PSMD13 RTF2 MOB4 CALR LRAT NFYC CYTH3 PAM TLE5 CALCOCO1 IFI30 PSG8 CKMT1B HSD11B2 ISYNA1 YBX1 CDIPT FBN1
UBA52 NID1 HNRNPA3 HNRNPA0 TYMP PDPN UBA1 GLUL ACOT13 PLAC1 NACA FERMT2 VWF STRA6 SIGLEC14 YWHAQ YWHAH YWHAB YWHAE PLD3 RPSA2 RBM23 COL9A3 RRM2 NECTIN3
DCTN2 ITGB1 ITGB5 RAN MAOA SNRNP200 TEAD3 PEF1 GDAP2 CRISPLD2 DYNLL1 GLO1 SLC31A2 COL1A2 COL6A1 MORF4 SIAH1 MAPK1IP1L DSP THBD CAPZA2 CAPZA1 CPVL TCL6 KRT6A
COMT EFHD1 SOD1 VWA1 NUP153 STAT5B CREB3L2 SERPINA3 MUC15 RAB5C NASP RPS24 RPS25 RPS20 CHMP1A ENTPD3 WDR6 WDR1 CCNDBP1 NREP ATP6V1E1 HSD17B2 PEBP1 SLC29A1 CBX3
SSR2 HM13 OXA1L CREG1 TMED4 TMED2 HNRNPU TMED9 HNRNPK HNRNPF CD99L2 SERINC3 SERINC2 OTUB1 OAZ1 RPL5 SCD TMEM69 ITM2C RPL7 OLFML3 TBC1D10A WDR45 C5orf24 RARS1
PHGDH KIAA0319L NOP53 HSPA1A MAT2A S100A11 DAPK1 PSMD3 PSMD2 COPS7A PI4KAP2 MAN1A2 NMT1 UBE2L3 STT3B SLC13A3 ZC3H13 PNP APP IGFBP4 IGFBP5 APLNR CLIC1 SRRM2 GNA14
MFGE8 OGDH H3-3A CSNK1A1 RAP1B TFG MATN2 GULP1 TMEM109 FRZB TFAP2A CHMP2B MACROH2A1 POLDIP3 UBE2D3 EDNRB CAV1 SIGMAR1 SLC40A1 CPZ KRT17 TM9SF1 TM9SF3 TM9SF2 CMTM3
FUS CLK1 ROR2 KPNA2 B4GALT1 PDCD4 MGST3 PISD ACTR10 ACTR1A TRIM29 PTPA TBC1D25 SKP2 SKP1 AHCY SLC7A8 HLA-E PLOD1 RAD21 DLG5 FUT8 DDX39B GH2 STARD10
NOP56 MGAT1 MMP2 SHMT2 LTAP1 CTNND1 MAN2B1 UBB ZBTB1 TMX2 DAZAP2 LCP1 LAMP2 ASAH1 TICAM2 ARL6IP5 ARL6IP1 SEC31A PRKAR1A BTF3 AGPAT5 EIF3CL UBR4 CCNC SDHA
EIF3H EIF3I EIF3E SAE1 ATP6V1C2 CAST TMSB15A ANXA6 NXF1 BCAP31 PXN TARDBP ANGPTL4 PFN1 CALD1 CLN3 EFEMP2 HNRNPH1 KLHL21 PRCP NLRP2 ZFP36 COPB2 SNX17 EEF1B2
CIRBP PRDX6 PRDX3 CD34 RHOC HIGD1A TMEM184B MICB TMED10 PRSS23 WAC RNASE9 TOMM20 SDC1 SDC2 SNRNP70 RPL31 IDH3B CNDP2 FLOT1 EMC1 ANK3 COTL1 NET1 RBM39
TIE1 UPP1 GAD1 MYL6 MPP1 MYLK YME1L1 GORASP2 FNDC3A GMPR2 ATP2A2 ATP1A1 MLF2 RAC1 VCL TAX1BP1 IL6ST IL2RB B3GNT3 AAMP DDX23 AFF1 PTCD3 SLC43A2 GPAA1
GDE1 NAPA GNG12 SEC24A RUVBL2 ENSA NECAP2 MAGED1 MAGED2 AURKAIP1 PDE4DIP HMGN2 HMGN1 CPSF7 CRH CD63 CD68 ERP44 SERPINF1 RAB2A TNS3 TPM3 CCT6A CANT1 ZFAT
MS4A14 FSCN1 RDH11 EIF4G1 CD151 ATF3 SLC2A11 HERPUD1 FCGRT TRA2B TSC22D1 ADAMTSL4 TRPV6 UBE2H UBE2A EIF5 EIF6 CRIM1 TNFAIP1 SDCBP CSE1L SLC39A8 SLC39A7 RBM4 RBM3
HEXA RBMX FBLN2 FBLN5 FBXO7 CORO1B WASF2 YWHAZ NAGA WLS MFAP4 SNAP23 LITAF TNFSF10 CCT8 CCT2 WNK1 ATP1B3 SNX6 SNX5 NEU1 EFNA1 APEX1 FDPS PNISR
FAM156A DPYD RPLP2 RPLP1 SLC16A3 PEX19 HADHB HADHA MT-ATP8 PSMC1 PSMC4 PHB2 LUC7L2 MATR3 TPST2 MCM5 PDZD2 LASP1 SCARB2 SCARB1 NIBAN2 CCNB1 DDT MDH2 PDLIM5
ZDHHC8 TM4SF1 RYBP KPNB1 RTN3 IER2 HUWE1 RAB1A TMEM243 GAA PON2 UGP2 NECTIN2 EHD2 CD163 C1orf115 DDX41 EPS8L1 TENT5A CD200 VEZT PLIN2 EGFL7 JUNB MOV10
CD276 FUCA2 IMPA2 PLAGL1 H1-0 CLU SEMA6A LMAN1 LMAN2 SNORA29 IDH2 ROBO4 AKAP13 SLC5A6 NR1H2 MED24 SEPTIN9 SEPTIN2 YARS1 ALDH4A1 KDELR2 YAE1 RBM12 MVP CYB5R3
CYB5R1 RBBP6 CD99 CD274 RAD23B RNF10 CFAP144 UQCRC2 GJA1 TARS1 TUFM MBNL3 NDRG1 SRSF3 EIF2AK1 PIGT PUF60 TALDO1 PALM2AKAP2 CDK5RAP3 NUCLEOLIN SMPDL3A PPP1R15B CLTA CLTC
CPNE1 SNRPN LIPA LIPG RTCB ATP6AP2 RBBP7 NARS1 LRFN4 SAXO1 GNAI2 RPS13 RPS11 RPS16 RPS14 RPS18 RRAGA PTPRG PTPRF RAB11B MRFAP1 TNFRSF1A POLR2J2 POLR2J3 RHOBTB1
DAP LRP10 ARF4 SUB1 FCGR2B FCGR2C COL6A3 ARHGAP8 IDO1 PTP4A1 PA2G4 POLR2A POLR2J SGK1 ACP1 MIR1244-1 CDK2 TOMM34 RPL11 RPL19 GSE1 PPP2R1A PGD FAM223B TBX3
HNRNPA2B1 PCBP2 PCBP1 C1QL3 TOM1 SPARCL1 MYOF STK26 TCF25 ATP5PB CDSN PABPC1 GOLPH3 RRBP1 SERBP1 CYB5B PHLDB2 POR ST3GAL4 PPM1G LIN28B ADI1 C7 PPP1CB PPP1CA
SRP9 ZYX PPP2CA NGRN ARPC2 CDC50A PGRMC2 SAMD12 ARHGAP17 DRC5 COPE RBMS1 NPIPB3 PMP22 TNPO1 METTL3 ARL8B CRYBG1 IQGAP1 RNF185 NDN DDX3X PICALM GATA2 GATA3
CCND3 NDUFV1 LAMA1 LAMA2 LAMA3 LAMA5 F5 CCN1 DSTN VSIR HSPA2 HSPA5 HSPA9 LIFR HNRNPDL DAP3 RPN1 TMEM43 SLC25A5 IFNGR2 RPS7 RPS8 RPL28 RPL27 RPL21
RPL22 F11R SLC2A3 MCRIP2 FMOD GOT2 BCAM TECR DUSP6 DUSP1 PEA15 BZW1 ADGRG6 MYH9 VGLL1 CD300LF CAPN1 GRAMD2B MAN1C1 GM2A YIPF3 SPTAN1 LRRC75A YPEL5 FAM13A
APH1A HBG1 VCAN ITGA6 CRTAP SIDT2 MAGT1 VMP1 ERGIC2 CALM3 SPG21 GSDMD MYDGF CHMP3 JPT1 LPCAT3 LPCAT1 LNPEP DDIT4 ATP5F1C NPC2 FCER1G PSMB7 PSMB6 PSMB5
COL14A1 MACROD1 SELENOF CHMP4B DENND2B ST7 GPATCH2 SORBS2 FKBP10 BCLAF1 MAP1S EPB41L3 GSDME PCNA PCNP DKK1 PPT1 ADAM15 DYNC1I2 LAMB1 LAMB2 MGA ADSL JPT2 RSRC2
NUP107 CDC42EP4 ABI1 TIMP1 NUCKS1 ELAC2 BACC1 GLT8D1 MRGPRF SERPINB9 SERPINB6 ELP2 KLHDC2 SPATA13 SPATA17 MMS19 RAB6A SPART SPTA1 TSPAN13 TSPAN14 SYNCRIP PDXK INSL4 NOTCH3
RAPGEF1 MARK3 TPD52L2 USP9X PLOD3 APEH KCTD12 SLC25A39 RIMKLB ANAPC5 PSMD11 PSMD10 PSMD12 HMGB3 CHPF DHX29 CLEC1A RFC2 NUP62 CSF1R CCNI2 CYTH2 CYTH4 ARCN1 INTS11
PDHA1 LYPD3 CD24 NKIRAS2 PSG7 LSM4 FAM27C STIP1 NCOA3 IDI1 MESD HNRNPAB HOXA6 TYMS UBA2 GNS IP6K2 KATNBL1 DLX3 SYNGR2 USP10 UBAC2 UBAC1 SUPT5H FXR1
RHBDD2 CHCHD2 CHCHD3 NRP1 CNBP DOCK9 PPIF PPIB NAA50 TPPP3 RBM22 ARL1 RRM1 TF TAPBPL SRSF11 SRSF10 SLC4A2 ITGB2 ITGB4 EXT2 HNRNPR C1QBP HNRNPL GOLGB1
GADD45G SLCO2B1 MAP7 YY1AP1 PDHB GATD3 AARS1 TUG1 NADSYN1 UBTF RELA COPS2 COPS3 COPS5 GPS1 CARHSP1 WBP1 TCEAL9 TGFB1I1 MRPL10 RTRAF DNPEP DDX24 MTUS1 BPNT2
DST ZNF83 TRPC4AP RPL37A NFATC4 VTI1B CHSY1 MYADM FOS PRAG1 UPF1 KRT6C ZDHHC20 KCNN4 ISLR PKIB FOXRED2 ANP32B ANP32A MBTD1 NEDD9 RAB5A RAB5B COX6C OGT
SLC35H1 KRI1 AUP1 RPS27 RPS23 RPS21 RPS29 PREB GLG1 ENTPD1 PROCR SEL1L CGB1 EMP1 TMSB4X IRGQ NUS1 HSD17B4 ALDH3B2 IL33R PFKP PFKL SSR1 SSR4 PAGE4
SLC12A4 CHURC1 CDH11 CKAP5 PCMT1 TMEM50A FASN HNRNPM HNRNPD TADA3 SRP54 GTF3C5 GARS1 EEA1 CHID1 ARL2BP SH3BGRL PINK1 FAM177B DCAF7 DNMT1 TAC3 OAZ2 DVL3 KRAS
ACO2 ITM2A BRWD1 PRM2 PDXDC1 CAMK2G WDR46 AMOTL2 VPS52 EDF1 ECH1 LEPROT DGCR2 MTFR1 GLOD4 TBC1D17 SCFD1 AHR NR2C2AP GPBP1 FHL2 FHL1 SPOP DARS1 S100A10
GRK5 KLHL9 BSCL2 SYNE2 UBL5 UBL3 PSMD4 PSMD1 COPS7B PLBD1 ADCY7 YEATS2 HDAC2 ATIC SLC13A4 PMM2 ZC3H18 DHX9 SMAD3 PLRG1 PNN CNPY2 SYPL1 CLIC5 SBDS
RRP7A BRD4 BRD2 CSF2RB CSF2RA ASAP1 OLR1 DYNC1LI2 SCAF11 CUX1 RAP1A LDLR LRRC41 ENDOU INSR PHC2 H2AZ1 BAIAP2 ALDH18A1 GLB1 APOD NUFIP2 ALAS2 MAGEF1 TRIP6
NEK7 CCSAP HP TRMT2A PITPNA MRPS27 MRPS22 MPZL2 CPM CPD KRT14 GABRE NBPF1 TM9SF4 ACAA1 CMTM2 CMTM1 SMARCE1 CLK3 TMEM150A IGHV1-69 KPNA6 KPNA4 GOLT1B B4GALT3
B4GALT4 PBXIP1 TCF21 ARFGEF2 KARS1 TMEM59 LSR VAPA CDO1 PRPF8 TMSB10 TRIM25 BAG6 KMO ATXN10 MYL12B MYL12A MYLIP TWF1 TWF2 FAM120A USO1 PSPC1 PTGDS SLC27A2
AK2 TBCD MME BCKDK EXOSC3 LRRFIP1 LPAR6 ACKR3 ERP29 MAEA AOC3 SEMA7A DDX1 SLC7A7 SLC7A5 SLC7A2 IPO4 IPO5 NRBP1 PAQR3 SIL1 PELO FUT6 CGGBP1 ATP5MF
SF1 PLXND1 NAE1 ETS2 GLRX USP34 UBAP2L SUPT7L JUN JUP ANXA8L1 NFAT5 NBR1 EXOC6B PUM1 MRFAP1L1 SMAGP OGA ITPK1 H3-4 ATP6V0C LAMP1 PARP1 CD81 BNIP3L
BRI3 REEP5 REEP4 LONP1 RCC2 SPTLC3 SPTLC1 ABCD1 ZNF292 UQCRH ATP6V0D1 PTPN1 ARRB1 PSMA2 AKAP8L PSMA1 PSMA7 PSMA4 GUCD1 AGPAT1 FOXO4 NCKAP1 GLMP EIF3M EIF3A
EIF3B EIF3F RALY RALB DNAJB9 DNAJB1 DNAJB6 NSG1 RBM8A ANXA4 ANXA7 OSER1 PGM1 RPL35A VPS35 HYOU1 GATC EGLN3 ETF1 GNB2 SYMPK PRELID1 PPP6R3 FLNB FLNC
NPEPPS HNRNPUL1 PAIP1 DCAF12 DCAF11 PAPSS2 UROD EI24 NUDT21 SPIN1 LPP LPL JAM2 JAM3 PSEN1 LOXL1 LOXL2 SELENBP1 NSFL1C LAS1L COPB1 POGLUT3 CTDSP1 CTDSP2 CTDSPL
SMTN TMEM87A NEFM EIF4EBP2 NUMB MMADHC PLS3 GPRASP2 XPO1 NOLC1 MED1 AREG PITX2 RDH13 IFI27 GALT CSNK2B SMARCB1 MAFF RCN2 RCN1 SELENOH RHOB DUS1L ELL3
CTTN EIF2S1 EIF2S2 TWIST1 DHRS2 NABP1 TPR ECHS1 SET SCIN LTBR MAP3K7 SETD3 IGHA1 MAST4 TLN1 TMEM167A RNASE1 TOP2B RPL37 NUMA1 DGKZ TXNDC12 RHEB FLOT2
BSDC1 EXOC5 CENPO CENPT DHX38 HACD3 BOLA2 PHB1 XAGE3 SH3GL1 LYPLA2 C6orf89 STEAP4 HES2 GABARAP RXRA CIZ1 SPON2 NCK2 LVRN MYL9 SPTB SUMF2 FNDC3B PEG3
SCAP ATP5MC2 CAND1 ASS1 FBXL18 RETREG3 ATG4B DPYSL3 TUBG1 DNAJA1 MYO1C LGALS8 LGALS1 ZFAND5 CHD4 MCPH1 CYRIB ZFP36L1 ADH5 BCAT2 DBNL DIO3 CDK16 B3GNT1 HLA-DRB1
PTK2 STOML2 NT5E TREML2 UBE2B H2BC21 C1R ACTR6 LARP7 COL15A1 LGR4 CDKN1A TMEM123 S100A9 S100A6 SINHCAF GNG10 GNG11 COPZ1 TIMMDC1 IFI6 STX7 TBC1D22A KIF22 INSIG1
CCDC39 SGTA NRDC PFDN5 EFTUD2 TNFAIP8 CPSF2 CCNE1 DNAJB11 MDM2 WWTR1 CSNK1D CSNK1E C1QB SREBF2 RGPD4 SPNS1 ARRDC1 ARRDC3 RABGAP1L TMEM214 BET1 TPM4 TPM2 ETFA
TGFBR2 PRLR GMFB MBTPS1 USP53 ASCC2 ZNF518B TACC1 ADRM1 RPL38 RPL36 PCDH1 RPL34 RPL35 RPL32 RPL30 GPI SAMM50 NOTUM INA ECHDC1 PARM1 TSC22D3 RGL2 PPP1R8
IARS1 FGFR1 UBE2Z COXFA4 ANKRD10 NT5C2 HIBADH UNC45A EBNA1BP2 SCAF8 RBM5 CAT ARSA ALYREF TRAM1 TRAM2 TGFB1 VAMP3 VAMP8 VRK3 PLEKHB2 SEC13 GIMAP4 CORO1A FLII
SLC20A1 PGAP3 MFAP5 CTNNB1 TNIP1 SNX3 SNX2 SNX4 RPL27A FABP4 PPP4R3B MED13 MED15 MLEC SLC30A7 SLC30A2 CNN3 CNN2 EIF5A TUBB6 RAF1 LRPPRC MACF1 HEXIM1 STAU1
HP1BP3 MSN SIGLEC6 DRAP1 GFAP PRL HSD3B2 NUDT4 NUDT5 SLC16A1 SLC16A4 HECTD1 SLBP HIF1A DDR1 LRRC59 AP1M2 AP1M1 PSMC2 PSMC3 PSMC5 PSMC6 EDEM2 MCM7 MCM4
MCM2 PDZD9 SGPP1 RNF167 PPP1R11 MICALL1 RNPS1 LIMA1 MFF LAMC1 TCHH MDH1 CASP4 AKT1 HYAL2 SRP14 DEGS1 BLZF1 IRAK1 C4A CAPNS1 C11orf58 QKI RTN4 HGF
IER5 PKP3 RAMAC ATXN7L3 RAB18 RAB10 RAB14 RAB1B SEC23B URM1 SCOC SNX9 SYDE1 GLUD1 PDIA5 PDIA4 HOMER1 EPS8L2 TXNDC5 PRMT1 PRMT5 RBPJ PRICKLE2 PCYOX1 PLIN3
TRIM33 H2AC6 ATP5MJ GNL3 GNL1 CHAMP1 INPPL1 RPS15A IFITM3 ADGRE5 TSPOAP1 SLC26A2 ARFGAP2 MS4A4A COLEC12 PAICS QRICH1 DEPDC1B ADAMTS1 CDH1 JTB RPL41 SLC6A2 MAPRE1 MED28
ST13 NR3C1 WIPI2 WIPI1 ATP6V1D EGFLAM ALB P3H1 ZC3H11A TGFBR3 BCAR3 CD93 TGOLN2 INHBA MIER3 AGTR1 CD4 PCOLCE2 GOLGA4 GOLGA5 GOLGA7 ENPP2 TRAP1 RAD23A CRYAB
ELF3 DNM1L RNF11 RNF13 LAPTM5 STK40 COX4I1 ATP6V0E1 XPNPEP1 GGCX KHDRBS1 GJA4 GJA5 FAM32A FER1L4 PSMA6 CPPED1 MBNL2 SRSF4 SRSF7 SRSF6 SRSF1 CLNS1A SF3B3 PUDP
AKAP1 DNAJC8 PMPCB ATP6V1B1 GUK1 NCSTN ANGPT2 ARHGDIB ERBB2 SHC1 MED13L BCAP29 RPL36A SZRD1 PPP1R15A NDUFS2 ZRANB2 DNMT3L SNRPC SNRPA ZDHHC16 DDX47 ATP13A3 EEF2 PYCR2
PYCR1 IFITM2 ARFGAP1 FEZ2 RAB4B RBBP4 TENT4A PPP2R5C CAPN10 THUMPD1 AFDN MLLT1 TMEM9B TMEM98 GNAI3 RPS12 RPS15 RPS19 TINF2 IFIT3 DYNC2I2 WDR36 EIF4A3 C5orf58 MBD3
SLC25A11 RAB11A IRF9 UNG PARK7 GUSB NDUFA10 WASL CCNG1 TAF6L BBS1 PIK3CA PPP4C ARF3 CLIP1 CD44 CD47 GAS6 GKAP1 SMARCA4 FCGR2A OLA1 MRPL3 CYB561A3 APMAP
CIAPIN1 GRB2 POLR2C TMEM230 ANKHD1 SIN3B WASHC1 TMCO1 SUMO2 CXCL14 PEPD RNF40 ACP2 VAT1 STXBP2 CDK4 CDK9 HAPLN1 PRKCA RER1 RPL14 PLEKHA6 PLEKHA1 MIF SF3A1
SF3A3 SH3TC2 RNPEP RANBP2 CEMIP2 CAPRIN1 SLC9A1 TBX5 FAU RSRP1 OAT GUCY1A2 TRMT1 SART3 C1QTNF1 C1QTNF6 C19orf48P LSP1 MARS1 CNOT2 CNOT1 GNPDA1 LEPROTL1 SLC11A2 STK24
TUBB2A NELFCD PSME3 PSME1 GRHPR FURIN S100P GSS GSN CTNNBL1 AASDHPPT IDS POLD1 POLD2 ID3 GSTK1 OSGEP SH2B1 MRPL37 YTHDF3 ST3GAL1 RBM42 C2 EXPH5 CS
SEPTIN11 SOCS2 SRPX IL1R1 ABHD12 LAP3 OPN3 PGRMC1 STARD3 STARD7 DDX18 ARFIP2 MGLL COPA ERLEC1 RAI14 SFPQ THSD7A WBP11 PALLD RBMS2 SLC35A2 TOX4 TTC7B TXNRD1
MCM3 CCDC47 COASY FAM107B SIVA1 ATP6V1G1 GPX1 ANAPC16 TBC1D1 NOB1 DYSF CCND1 RPS27A TRIOBP DYNLRB1 ARAF TEX261 C1QC C1QA SH3BP5 FASTKD2 SRP72 MFSD1 BST2 ARLN
OCLN SCAMP2 AP1G1 SCP2 DOK7 PDCD6IP PPP2R2A TMEM263 UXS1 PES1 DMAC2 TMEM40 SEPHS2 VASP PAPOLA SLC25A1 KIF5B IFNGR1 VDAC2 VDAC1 RPL29 RPL26 RPL23 ACSL4 COMMD7
GTF2I CSGALNACT1 SLC1A5 CCNL2 MTFP1 SF3B1 SF3B2 ADD3 SRGN STX16 IK GOT1 STMN1 STMN3 ELOVL1 DUSP5 DUSP4 SUMO3 PDS5B HTRA4 SPCS2 SPCS3 RSU1 UBE4B BAGE3
AHCYL1 PRRC2C C2orf72 C1GALT1 FKBP4 FKBP9 MAN2C1 PRRC1 SNU13 GPX4 RCAN1 RCAN3 PARVA MCFD2 HPS1 HPSE ARID1A YIPF6 C3AR1 BLCAP MYO5B STAT3 BTBD3 SELENOT

Gene set: placenta
The vascular organ in mammals except monotremes and marsupials that unites the fetus to the maternal uterus and mediates its metabolic exchanges through a more or less intimate association of uterine mucosal with chorionic and usually allantoic tissues; also: an analogous organ in another animal. (BRENDA Tissue and Enzyme Source Ontology, BTO_0001078)
